liver disease
Rattus norvegicus, Alliance of Genome Resources disease annotations

Pathological processes of the LIVER.

Identifier: DOID:409
Synonyms: disorder of liver; hepatic disorder; liver diseases; Liver Dysfunction; Liver Dysfunctions
Parent terms: is a endocrine system disease; is a hepatobiliary disease
Child terms with annotated genes: glycogen storage disease IX (4); tyrosinemia type II (1); polycystic liver disease (9); renal-hepatic-pancreatic dysplasia (2); immunodeficiency 90 (1); liver glycogen storage disease (1); alcohol-associated liver disease (135); craniofaciocardiohepatic syndrome (1); mitochondrial DNA depletion syndrome 6 (3); immunoglobulin light chain amyloidosis (4); COACH syndrome (3); hepatorenal syndrome (2); alveolar echinococcosis (6); alpha 1-antitrypsin deficiency (18); clonorchiasis (3); opisthorchiasis (2); cystic echinococcosis (7); intrahepatic cholestasis (114); hepatitis (237); hepatic vascular disease (62); glycogen storage disease VI (1); liver cirrhosis (347); Wilson disease (8); hepatopulmonary syndrome (9); Parasitic Liver Diseases (8); Hepatic Insufficiency (26); Hepatic Porphyrias (16); Liver Neoplasms (572); Liver Injury (3); Zellweger syndrome (19); visceral leishmaniasis (13); steatotic liver disease (259); toxocariasis (1)
Further genes annotated only to more specific terms: 981
Evidence codes: IAGP association of genotype and phenotype; IDA direct assay; IEA electronic annotation; IEP expression pattern; IMP mutant phenotype

Associated genes (233):
- Proc: marker via orthology, IEA based on PROC (Hsa)
- Mapk8: marker, IEP PMID:11679968
- Atp5pf: marker, IEP PMID:25772430
- RT1-Ba: implicated via orthology, IEA based on HLA-DQA1 (Hsa)
- Nos3 (nitric oxide synthase 3): marker, IEP PMID:28966130
- Hspa8: marker, IEP PMID:12376827
- Nat2: implicated via orthology, IEA based on NAT2 (Hsa)
- Itgam (integrin subunit alpha M): implicated, IMP PMID:8387952 | marker, IEP PMID:11447039
- Tradd: marker, IEP PMID:23423194
- Lipc: marker, IEP PMID:28959666
- Nat1: implicated via orthology, IEA based on NAT2 (Hsa)
- Cdkn1c: marker, IEP PMID:3965145
- Actb: marker, IEP PMID:22563491
- Elane: implicated, IMP PMID:10588515
- Hbb-bt: implicated via orthology, IEA based on HBB (Hsa)
- Cd40: implicated, IMP PMID:14741776
- C3: marker, IEP PMID:19854450
- Rps10: marker, IEP PMID:501300
- Mdh1: marker, IEP PMID:24919044
- Asl (argininosuccinate lyase): marker, IEP PMID:11779202
- Casp9: marker, IEP PMID:23364428; IEP PMID:30926569
- Nfkbia (NFKB inhibitor alpha): marker, IEP PMID:22019745
- RT1-Bb: implicated via orthology, IEA based on HLA-DQB1 (Hsa)
- Hmgb1: implicated, IMP PMID:24578610 | marker, IEP PMID:21431875; IEP PMID:22514737; IEP PMID:29091898
- Fas: marker, IEP PMID:29852394; IEP PMID:16222447; IEP PMID:16831245 | implicated, IMP PMID:17235585; IMP PMID:18561025
- Atp5f1a: marker, IEP PMID:25772430
- Tlr4: marker, IEP PMID:21431875; IEP PMID:22019745; IEP PMID:23395256; 2 more
- Fah: implicated, IMP PMID:27510266
- Mir106b: implicated, IDA PMID:29554950 | implicated via orthology, IEA based on MIR106B (Hsa) | marker, IEP PMID:29554950
- Fga: marker, IEP PMID:23503399
- Ireb2: marker, IEP PMID:35720183
- Gclm: marker, IEP PMID:24944771
- Muc4: marker, IEP PMID:21775928
- Eng: marker, IEP PMID:21146604
- Gsr: marker, IEP PMID:22120977; IEP PMID:23554813; IEP PMID:24154663
- Acta2 (actin alpha 2, smooth muscle): marker, IEP PMID:24204762
- Bax: marker, IEP PMID:21092002; IEP PMID:22647552; IEP PMID:22847887
- Adrb2: marker, IEP PMID:8855951
- H2ax: implicated, IDA PMID:23265463 | marker, IEP PMID:23792534
- Rela: marker, IEP PMID:22019745
- Abcb1b: implicated via orthology, IEA based on ABCB1 (Hsa)
- Mir34a: marker, IEP PMID:28963950
- Hbbl1: implicated via orthology, IEA based on HBB (Hsa)
- Fgf21: marker, IEP PMID:29883717
- Prkaa1: marker, IEP PMID:29091898
- Gstt1: implicated via orthology, IEA based on GSTT1 (Hsa)
- Hmgcs2: marker, IEP PMID:10892723
- RT1-Hb-ps1: marker via orthology, IEA based on HLA-DPB1 (Hsa)
- Ssu72: implicated via orthology, IEA based on Ssu72 (Mmu)
- Slc7a5: marker, IEP PMID:9200186
- Fn1: implicated, IDA PMID:12651615 | marker, IEP PMID:7806580
- Sod1: implicated via orthology, IEA based on SOD1 (Hsa)
- Il10: implicated, IDA PMID:21911118
- Ak4: marker, IEP PMID:16538043
- Nqo1: marker, IEP PMID:29091898 | implicated, IDA PMID:28522909
- Alad: marker, IEP PMID:6721832
- Ada: marker, IEP PMID:21161045
- Slpi: marker, IEP PMID:19595018
- mt-Co2: marker, IEP PMID:22019745
- Adm: marker, IEP PMID:19212187 | implicated via orthology, IEA based on ADM (Hsa)
- Dll4: marker via orthology, IEA based on DLL4 (Hsa)
- Gpt: marker, IEP PMID:13678701; IEP PMID:19085960; IEP PMID:21772750; 2 more
- Cpox: marker, IEP PMID:19482825 | implicated via orthology, IEA based on CPOX (Hsa)
- Cpt1a: marker, IEP PMID:28959666
- Cftr (CF transmembrane conductance regulator): implicated via orthology, IEA based on CFTR (Hsa)
- Gstm2: implicated via orthology, IEA based on GSTM1 (Hsa)
- Nudt1 (nudix hydrolase 1): marker, IEP PMID:9547863
- Hp: marker, IEP PMID:17187421; IEP PMID:21699906
- Ltc4s: marker, IEP PMID:17194456; IEP PMID:17397868
- Cxcl1: implicated, IDA PMID:21092002
- Cyp1a1: marker, IEP PMID:19595018
- Nr1h4: marker, IEP PMID:28827769; IEP PMID:29091898; IEP PMID:30068870
- Csf3: implicated via orthology, IEA based on CSF3 (Hsa)
- Enpp2: marker, IEP PMID:17850827
- Abcb11: implicated via orthology, IEA based on ABCB11 (Hsa)
- Cyp2d4: implicated via orthology, IEA based on CYP2D6 (Hsa)
- Sod3: implicated via orthology, IEA based on SOD3 (Hsa)
- Ugt1a1: implicated via orthology, IEA based on UGT1A1 (Hsa)
- Ccr5 (C-C motif chemokine receptor 5): implicated, IMP PMID:24205332
- Serping1: implicated via orthology, IEA based on SERPING1 (Hsa)
- Cyp2e1 (cytochrome P450, family 2, subfamily e, polypeptide 1): implicated via orthology, IEA based on CYP2E1 (Hsa) | marker, IEP PMID:19352025; IEP PMID:23002367; IEP PMID:21425780; 3 more
- Cyp1a2: marker, IEP PMID:26590097
- Cfh: implicated via orthology, IEA based on CFH (Hsa) | marker, IEP PMID:19212187
- Ccdc47: implicated via orthology, IEA based on CCDC47 (Hsa)
- mt-Nd6: marker, IEP PMID:20130021
- Cd163: marker via orthology, IEA based on CD163 (Hsa)
- Tlr9: marker via orthology, IEA based on TLR9 (Hsa)
- Lbp: marker, IEP PMID:22580761; IEP PMID:12134092 | implicated, IMP PMID:33988537; IMP (Lbp<em1Gpt>) PMID:33988537
- Scarb1: marker, IEP PMID:28959666
- Cpb2: marker, IEP PMID:19386599
- Hspb1: marker, IEP PMID:22417648
- F2: marker via orthology, IEA based on F2 (Hsa)
- Gfer: marker, IEP PMID:24880092 | implicated, IDA PMID:15968720 | implicated via orthology, IEA based on GFER (Hsa)
- Mir122: marker via orthology, IEA based on MIR122 (Hsa)
- Il18bp: marker, IEP PMID:25919765
- Casp3: marker, IEP PMID:30926569
- Spin4: implicated via orthology, IEA based on SPIN4 (Hsa)
- Myd88: marker, IEP PMID:22019745
- F3: implicated, IMP PMID:11750579
- Atp7b: implicated, IAGP PMID:11509115; IAGP (Atp7b<hts>) PMID:11509115
- Epor: marker, IEP PMID:25769561
- Gstm1: implicated via orthology, IEA based on GSTM1 (Hsa) | marker, IEP PMID:19595018; IEP PMID:21138988
- Mdm2: marker, IEP PMID:14555611
- Vwf: marker, IEP PMID:7531171
- Serpina1: marker, IEP PMID:11140575 | implicated via orthology, IEA based on SERPINA1 (Hsa)
- G6pd: marker, IEP PMID:20950607; IEP PMID:21864513
- Jak2: implicated, IDA PMID:22288937; IDA PMID:24161994
- Bid: implicated, IMP PMID:17893612
- Serpinc1: implicated via orthology, IEA based on SERPINC1 (Hsa) | marker, IEP PMID:24726586
- Myc (MYC proto-oncogene, bHLH transcription factor): marker, IEP PMID:21986297
- Prkcsh (PRKCSH beta subunit of glucosidase II): implicated via orthology, IEA based on PRKCSH (Hsa)
- Atp5f1b: marker, IEP PMID:25772430
- Hmox1: marker, IEP PMID:20446775; IEP PMID:22886620; IEP PMID:29091898
- Gsta4: marker, IEP PMID:23159886
- Muc1: marker, IEP PMID:21775928
- Dpyd: marker, IEP PMID:10348793
- Hfe: implicated via orthology, IEA based on HFE (Hsa)
- Ikbkg: implicated, IDA PMID:22381173
- Ucp2: marker, IEP PMID:22195248
- Mx2: implicated via orthology, IEA based on MX1 (Hsa)
- Cyp2d5: implicated via orthology, IEA based on CYP2D6 (Hsa)
- Mir145: marker, IEP PMID:23166305
- Ccl2: marker, IEP PMID:10630515; IEP PMID:9500701
- Gclc: implicated, IMP PMID:17573345 | marker, IEP PMID:24944771
- Thbd: implicated via orthology, IEA based on THBD (Hsa)
- Cyp2d3: implicated via orthology, IEA based on CYP2D6 (Hsa)
- Otc: marker, IEP PMID:11779202
- Abcc2: marker via orthology, IEA based on ABCC2 (Hsa) | implicated via orthology, IEA based on ABCC2 (Hsa)
- Hnf1a: marker, IEP PMID:26857093 | implicated via orthology, IEA based on HNF1A (Hsa) | implicated, IMP PMID:28394260 | marker via orthology, IEA based on HNF1A (Hsa)
- Endog: marker, IEP PMID:22509279
- Tfpi: implicated via orthology, IEA based on TFPI (Hsa)
- Ephb4: marker via orthology, IEA based on EPHB4 (Hsa)
- Mir21: marker, IEP PMID:29187695
- Bcl2: marker, IEP PMID:21092002 | implicated, IDA PMID:22847887
- Lcat: marker, IEP PMID:28959666
- Selplg: implicated, IMP PMID:16365457
- Icam1: marker, IEP PMID:26586701; IEP PMID:29091898; IEP PMID:8780571 | implicated, IMP PMID:7884306
- G6pc1: marker via orthology, IEA based on G6PC1 (Hsa)
- Adipoq (adiponectin, C1Q and collagen domain containing): implicated, IDA PMID:23762489
- Nfe2l2: marker, IEP PMID:22288937; IEP PMID:29091898; IEP PMID:31889292; 3 more
- Fgg: marker, IEP PMID:26314240
- Il18: marker, IEP PMID:23155311; IEP PMID:24412291; IEP PMID:25919765
- Polg: implicated via orthology, IEA based on POLG (Hsa) | implicated, IAGP PMID:25065347
- Trmu: implicated via orthology, IEA based on Trmu (Mmu)
- Il6: marker, IEP PMID:16549690; IEP PMID:22019745; IEP PMID:28358702; 3 more | implicated, IDA PMID:24752458; IDA PMID:27109160
- Cd14: implicated, IDA PMID:22564590
- Sco1: implicated via orthology, IEA based on SCO1 (Sce)
- Arg1 (arginase 1): marker, IEP PMID:16872590; IEP PMID:11779202
- Abcb1a: implicated via orthology, IEA based on ABCB1 (Hsa)
- Sirt1: marker, IEP PMID:24557422; IEP PMID:25004063
- Dnaja2: marker, IEP PMID:15270078
- Focad (focadhesin): implicated via orthology, IEA based on FOCAD (Hsa)
- Pygl: marker, IEP PMID:25336395 | implicated, IAGP PMID:17705025; IAGP PMID:21646031 | implicated via orthology, IEA based on PYGL (Hsa)
- Gck: implicated, IDA PMID:22884880
- Gstp1: implicated via orthology, IEA based on GSTP1 (Hsa) | marker, IEP PMID:3965145
- Tymp: implicated via orthology, IEA based on SCO1 (Sce)
- Ace: marker, IEP PMID:25143335
- Krt8: implicated via orthology, IEA based on KRT8 (Hsa)
- Slc10a1 (solute carrier family 10 member 1): marker, IEP PMID:28827769
- Xdh (xanthine dehydrogenase): marker, IEP PMID:24768926
- Nos2: marker, IEP PMID:22019745
- Avp: implicated via orthology, IEA based on AVP (Hsa)
- Mgst2: marker, IEP PMID:17397868
- Muc17: marker, IEP PMID:21775928
- Fbn1: marker, IEP PMID:24359594
- Cat (catalase): marker, IEP PMID:21138988
- Hbb-b1: implicated via orthology, IEA based on HBB (Hsa)
- Pdgfb: marker, IEP PMID:8119696
- Casp8: marker, IEP PMID:23423194; IEP PMID:25447754; IEP PMID:30926569
- Bcl2l1: marker, IEP PMID:22847887
- Lpl: marker, IEP PMID:27071702
- Efnb2: marker via orthology, IEA based on EFNB2 (Hsa)
- Nfkb1: implicated via orthology, IEA based on NFKB1 (Hsa) | marker, IEP PMID:29091898
- Nr1i2 (nuclear receptor subfamily 1, group I, member 2): implicated via orthology, IEA based on NR1I2 (Hsa)
- Tert: implicated via orthology, IEA based on TERT (Hsa)
- Tlr2: marker, IEP PMID:25769561; IEP PMID:25780291
- Hgf: implicated via orthology, IEA based on HGF (Hsa)
- Mmp9: marker, IEP PMID:10933221; IEP PMID:17255325
- Abcg2: marker, IEP PMID:12819005
- Ggt1: marker, IEP PMID:10934156
- Gpx1: implicated, IDA PMID:23750655
- Mfn2: marker, IEP PMID:24898700; IEP PMID:27363631
- Cast: marker, IEP PMID:16871587
- Apoh: marker, IEP PMID:23288050
- Casp12: marker, IEP PMID:29428101
- Notch1: marker via orthology, IEA based on NOTCH1 (Hsa)
- Sod2: implicated via orthology, IEA based on SOD2 (Hsa) | implicated, IMP PMID:19647030
- Glul: marker via orthology, IEA based on GLUL (Hsa)
- Gpt2: marker, IEP PMID:19085960
- Faslg: implicated, IMP PMID:18561025 | marker, IEP PMID:29852394
- Bad: marker, IEP PMID:22647552; IEP PMID:22847887 | implicated, IDA PMID:22151301; IDA PMID:25447754
- Comt: marker, IEP PMID:21138988
- RT1-B: implicated via orthology, IEA based on HLA-DQB1 (Hsa)
- Ass1: marker, IEP PMID:11779202
- Fech: marker, IEP PMID:6721832
- Nat3: implicated via orthology, IEA based on NAT2 (Hsa)
- Krt18: marker via orthology, IEA based on KRT18 (Hsa) | implicated via orthology, IEA based on KRT18 (Hsa)
- Cabp1: marker, IEP PMID:21138988
- Tnfrsf1a: marker, IEP PMID:23423194
- Adipor2: marker, IEP PMID:23838384
- Ptgs2: marker, IEP PMID:29091898
- Mbl2: implicated via orthology, IEA based on MBL2 (Hsa)
- Cyp2d2 (cytochrome P450, family 2, subfamily d, polypeptide 2): implicated via orthology, IEA based on CYP2D6 (Hsa)
- Mx1: implicated via orthology, IEA based on MX1 (Hsa)
- Vegfa: implicated via orthology, IEA based on VEGFA (Hsa) | implicated, IMP PMID:22151301 | marker, IEP PMID:26451003
- Ahr: marker, IEP PMID:28959666
- Gsk3b: implicated, IDA PMID:28807209
- Pck1 (phosphoenolpyruvate carboxykinase 1): implicated via orthology, IEA based on PCK1 (Hsa)
- Serpine1: implicated via orthology, IEA based on SERPINE1 (Hsa) | marker, IEP PMID:12353078
- Hamp (hepcidin antimicrobial peptide): marker, IEP PMID:24373749
- Rps9: marker, IEP PMID:501300
- Rps6: marker, IEP PMID:501300
- Fadd: marker, IEP PMID:23423194; IEP PMID:25447754; IEP PMID:26062544
- Mgst3: marker, IEP PMID:17397868
- Ager: marker, IEP PMID:21431875
- Mars1: implicated via orthology, IEA based on MARS1 (Hsa)
- Il1a: marker, IEP PMID:19283466; IEP PMID:19595018 | implicated, IDA PMID:9840148
- Ppox: implicated via orthology, IEA based on PPOX (Hsa)
- Mmp15: marker, IEP PMID:19595018
- Mthfr: implicated via orthology, IEA based on MTHFR (Hsa)
- Hmbs: marker, IEP PMID:6721832
- Stat3: implicated, IDA PMID:24161994
- Npm1: marker, IEP PMID:14635188
- Tnf: implicated via orthology, IEA based on TNF (Hsa) | implicated, IMP PMID:12131680; IMP PMID:14686721; IMP PMID:15457564; 2 more | marker, IEP PMID:10454827; IEP PMID:11124822; IEP PMID:11129814; 12 more
- Tek: marker via orthology, IEA based on TEK (Hsa)
- Cs: implicated, IDA PMID:25416448
- Pcna: marker, IEP PMID:7906221
- Cps1 (carbamoyl-phosphate synthase 1): marker, IEP PMID:11779202; IEP PMID:8836904
- Epo: implicated via orthology, IEA based on EPO (Hsa)
- Il1b: marker, IEP PMID:29091898; IEP PMID:29278859; IEP PMID:31342809; 1 more | implicated, IDA PMID:21468628; IDA PMID:22955229; IDA PMID:23102243
- Aldh2: marker, IEP PMID:21138988; IEP PMID:29589772 | implicated via orthology, IEA based on ALDH2 (Hsa)
- Urod: marker, IEP PMID:6721832
- Il1rn: implicated, IMP PMID:12451245 | implicated via orthology, IEA based on IL1RN (Hsa)

Shown not to apply (1):
- Polg : not implicated, IAGP PMID:30255931
